Organism: Danio rerio
Source: FishEnrichr library GO Cellular Component 2018
Set type: genes annotated to a Gene Ontology cellular component

Genes (9):
cdca8, cdca9, cenpw, dscc1, lrwd1, mis18a, ncapd2, ncapd3, oip5

Set: chromosome, centromeric region (GO:0000775)
